Transcription factor: twi (twist) (part 2 of 2)
Species: Drosophila melanogaster
Database: UniBind robust binding sites
Method: ChIP-seq peaks with a well-placed motif match, within 500 bases of a transcription start site

Genes with a site, most supported first, continued:
ScpX, CG17597, lncRNA:CR44737, Nedd8, L2HGDH, CG10431, CG31793, CG31800, mib2, CG10702, CG10561, drl, lncRNA:CR45258, Alp12, CG13085, Pax, CG10194, CG18094, Top3alpha, CG10165, CG33116, Pmvk, roo{}419, CG10462, Nf-YB,
CG10628, Dus3, CdGAPr, CG10466, snRNA:U5:38ABa, snRNA:U5:38ABb, INE-1{}4026, TotF, lncRNA:CR43097, pr, neb, Taf13, nesd, Kua, lncRNA:CR43607, lncRNA:CR45359, phr6-4, CG2608, snoRNA:Me28S-C2645b, snoRNA:Me28S-C2645a, Uhg3, CG2614, brun, cad, Mtp,
INE-1{}5330, RPA2, Itgbn, l(2)05287, Nhe2, asRNA:CR43809, CG46307, pths, Nbr, bur, Mcm10, CG8679, CG8677, Hr39, mir-4974, FBtr0309632_df_nrg, FBtr0309633_df_nrg, Gr39a, INE-1{}4059, crc, nrv3, GATE{}4850, gypsy4{}4870, Lamp1, 1360{}504,
Ac3, invader1{}4851, step, INE-1{}5404, CR46424, lncRNA:CR44917, CG3651, lncRNA:CR46480, I{}6055, CycK, CG42748, INE-1{}2309, INE-1{}2310, 1360{}1586, 1360{}1590, CG17493, 1360{}6306, Slmap, cta, Tim23, Yeti, BckdhB, uex, asRNA:CR45139, CG17683,
IntS3, RpL38, p120ctn, INE-1{}3202, 1360{}3667, conu, gus, S{}635, Tc1-2{}2579, Rt1b{}3597, Doc2{}3767, rooA{}3773, CG10465, Fis1, Not3, lncRNA:CR45472, ZnT41F, lncRNA:CR44126, Src42A, Strica, SCAP, CG7849, Ars2, EcR, INE-1{}1746,
Rt1b{}745, Tabor{}2265, invader1{}2300, geminin, CG17266, Tdc1, chk, CG45092, hlk, phtf, Mccc2, koi, lncRNA:CR44171, Tsp42Ea, CG30159, lncRNA:CR45280, pwn, Dscam1, Juan{}768, CG30503, INE-1{}3052, INE-1{}3053, wech, dpa, didum,
Orc1, boca, Vps13, HisT, DCTN4-p62, Coq9, CG30496, Nop17l, phr, CG30383, flea{}771, Cul1, CG12159, CG14764, CG2906, Septin5, ACC, Nup44A, Odc1, lncRNA:CR43724, lig, slv, sut1, CG30373, lncRNA:CR44281,
PGRP-SC2, sns, Ggamma1, Pgi, CG8230, Np, snoRNA:Or-CD2, Ctu1, CG8777, Pgm2a, Mys45A, Phax, CG18659, alc, CG8008, lncRNA:CR44283, lncRNA:CR44284, Rab32, Gnptab, VhaAC45, hig, Tsen15, asRNA:CR45132, roo{}785, CG13954,
Pdk, lncRNA:CR45321, Nt5c, Not1, RpL31, FB{}3631, Sting, INE-1{}3635, CG1671, lncRNA:CR45138, INE-1{}1600, roo{}1602, peo, S{}792, roo{}Lime[793], rooA{}3681, CG12744, CG12128, lncRNA:CR44294, gem, CG46319, CG18011, asRNA:CR43467, mlt, lncRNA:CR46322,
CAP, Ndg, Prx6c, RanBPM, Galphao, lola, snoRNA:lola-a, INE-1{}4217, lncRNA:CR44299, CG12341, CG7222, CG12343, CG12325, CG30020, CG43188, CG12391, CG42336, san, tRNA:Thr-TGT-2-2, atos, wal, CG13197, CG13192, cuff, rho-7,
CG8298, lncRNA:CR45319, lncRNA:CR44306, jeb, CCT5, CG8860, wash, mIF3, lncRNA:CR44316, CG8520, DUBAI, Tmem18, Lac, fra, Ak6, nemy, roo{}816, asRNA:CR43469, Doc4{}4996, SCCRO3, seq, CG17724, ValRS, Fsn, Pex13,
fsd, tRNA:Ile-AAT-1-3, ATP8A, cnn, bbc, Nadk1b, CG13334, snoRNA:Psi28S-1153, snoRNA:2R:9445410, snoRNA:2R:9445205, fand, CG43058, tei, stj, Syngr, CG30484, Echs1, asRNA:CR44367, mam, CG13016, ReepB, asRNA:CR44368, cg, mRpS16, RpS23,
Hsc70-5, CG8531, Ih, CG8617, Achl, phyl, Cpsf160, Polr1A, Blos1, tra2, Su(var)2-HP2, Sec61beta, snoRNA:Me28S-C3227b, snoRNA:Me28S-C3227a, snoRNA:Me18S-C1366, Uhg5, snoRNA:Or-CD4, U3-55K, ckn, Tirant{}833, CG8089, CG7544, GPHR, CG11807, Ir51b,
scb, Xpc, CG8152, lncRNA:CR44371, unc-5, Pgant1, eIF2Bgamma, CG12963, CG8195, fus, tun, Poxn, sli, bdg, Diap2, bug, Strn-Mlck, Ufc1, CG8388, CG8389, Prosbeta1, Rrp42, CG8399, Dg, mRpL34,
CysRS, Ptp52F, Lipt1, CG15706, CG15701, CG30100, CG42372, asRNA:CR43730, CG7747, Atg9, CG4282, CG30096, Hmgs, Vha44, CG7997, Nup62, Pgant9, unc-104, CG6665, NiPp1, Ehbp1, asRNA:CR44390, Sply, CG6984, snoRNA:U3:54Ab,
tRNA:Ala-TGC-2-1, insb, CG4853, Ns2, POSH, CG14483, asRNA:CR45275, CCHa1-R, eIF3c, Sema1b, HPS4, CG46315, Sardh, CG18635, fab1, CG33981, Orai, CG5757, CG5098, Spn55B, EMRE, adp, CG5742, CG10914, Nup75,
CG42518, MED9, lncRNA:CR44421, imd, Lamtor2, CG30120, CG10927, CG42697, Cth, tRNA:Gly-GCC-1-9, tRNA:Trp-CCA-2-2, Ntan1, MFS15, CG15118, CG15111, hppy, lncRNA:CR44432, Fkbp12, Tab2, CG10062, tRNA:Val-AAC-2-1, tRNA:Val-AAC-2-2, EloC, mir-5, mir-6-2,
mir-6-3, mir-6-1, FBtr0304330_df_nrg, FBtr0304334_df_nrg, FBtr0304348_df_nrg, FBtr0304358_df_nrg, FBtr0304531_df_nrg, FBtr0309744_df_nrg, FBtr0309748_df_nrg, FBtr0472706_df_nrg, FBtr0472707_df_nrg, Kpc2, Obp56h, CG13430, BORCS7, qsm, mir-311, mir-310, mir-312, FBtr0304312_df_nrg, FBtr0304419_df_nrg, FBtr0304467_df_nrg, FBtr0472752_df_nrg, FBtr0472753_df_nrg, FBtr0472754_df_nrg,
CG11180, FAM21, Lrt, insc, sktl, Rx, CG9344, Gar1, CG34396, Xpd, ASPP, asRNA:CR44724, Panx, TAF1C-like, twz, Ip6k, PIG-M, NC2alpha, CG42379, CG42380, CG42381, HmgZ, HmgD, CG44249, Synj,
babos, VepD, BS{}871, CG17807, Cdk9, bonsai, CG30270, CG13531, YME1L, asrij, Nup214, ReepA, GrlHz, CG42741, DCTN3-p24, l(2)k09913, snoRNA:229, Art7, Klp59C, side-V, CG9863, CR30409, Golgin245, RabX1, mi,
Rrp4, ItgaPS5, Pi3K59F, CG5504, CG5532, eIF6, CG5597, Lpt, kcc, asRNA:CR44806, Orcokinin, Stoml2, alpha-Catr, CG16787, HSPC300, Chi, MAN1, Not11, IntS1, tsr, snama, gek, enok, spag, CG42568,
DnaJ-60, CG3376, mAChR-A, lncRNA:CR44813, Rpn8, SerT, Ir60b, Letm1, Ir60e, CG13585, CG3894, CG12848, Dll, asRNA:CR43466, NKAIN, Ance-5, emp, CG3829, CG9380, INE-1{}3393, INE-1{}3458, Ivk{}3472, invader4{}1669, INE-1{}3891, Pdk1,
lncRNA:CR45805, rno, E(bx), mthl14, snoRNA:Psi18S-996, mRpL17, INE-1{}3917, fwd, trh, CG34269, Cypl, Hipk, Kah, lncRNA:CR42719, lncRNA:CR43423, MED30, Rev1, CG13896, lncRNA:CR45411, snoRNA:Me28S-G3113a, Sf3b3, snoRNA:Psi18S-1086, bab1, bab2, CG9130,
CG9133, Rac1, Acat2, pns, Pcyt1, Tmep, CG13928, alphaCOP, CG13919, Bro, CG17249, Uhg7, snoRNA:Or-CD15, drpr, JTBR, CG42676, Rap1, CG12025, HBS1, Aprt, Dbx, SCOT, mv, oxt, CG13807,
mRpL23, CG9004, CG15877, msn, CG12182, CG16985, Fife, CG12093, Atg2, Pgant6, scramb2, Sk2, snRNA:U5:63BC, BtbVII, eIF1, Strip, Gtpx, CG32267, CG42324, Awh, FoxL1, CG14995, Fit1, nab, mas,
CG15011, CG1309, CG11583, srw, Claspin, Cip4, mRpS6, CG11342, DopEcR, CG18418, CG13711, CG4611, CG10674, AlaRS-m, Fitm, lncRNA:CR44515, sncRNA:357, DnaJ-1, scny, Myt1, Pmi, PGRP-LD, CG42272, ssp6, CG10467,
loj, Ets65A, asRNA:CR46005, CG10274, Sf3b6, Ldh, zpg, Rexo5, velo, Ist1, lncRNA:CR32385, Galphai, Cdc27, RhoGEF4, Rint1, CTCF, Quasimodo{}6174, Tsp66A, asRNA:CR45896, CG7506, bip1, Sarm, Cpsf6, Prim1, CG7083,
GAPcenA, Cbl, foi, GstO1, Nelf-E, RpL14, S-Lap1, Mcm7, mRpL12, smg, Dhpr, 412{}962, roo{}965, UGP, Svip, Pdxk, Hsp26, Hsp23, Hsp27, CG4080, CG4022, Cpsf5, INE-1{}2145, Nf-YA, Bet3,
phol, CG3552, asRNA:CR45873, Uch-L5, Jarid2, path, fry, CG16717, CG16719, CG42268, CG10809, Taf2, CalpB, Dronc, CG6685, CG42455, vnc, CG32053, lncRNA:CR46004, CG34238, CG43127, hay, CG34001, CG42535, simj,
ND-13B, Aps, klu, lncRNA:CR44547, Irbp18, APP-BP1, Plod, scyl, CG6149, Duba, CG42832, RIOK1, Polr3H, crim, Pi3K68D, CG14130, CycA, eIF3l, app, CG10418, lncRNA:CR45444, toe, sti, tral, lncRNA:CR45168,
eIF2beta, Tsf2, CG34242, caup, SmD1, CG10973, Vps13D, CG17672, lncRNA:CR45172, Srrm1, tRNA:Pro-AGG-1-7, lncRNA:CR45097, Poc1, CG43184, Rgl, DCTN1-p150, CG8833, Neurl4, Fbp1, CG3919, lncRNA:CR45233, lncRNA:CR46032, CG42758, RecQ5, lncRNA:CR45888,
Mgat4a, Tsen34, bmm, Tdrd3, lncRNA:marge, CG5114, CR43972, CG16959, FucTA, CG7275, CG7841, MsrA, CG13454, CG43248, dop, CG12301, mrn, CG7656, lncRNA:CR46197, CG12713, CG18081, CG15715, CG42538, Diap1, Tasp1,
Zn72D, CG13054, CG13040, mRpS34, Golgin104, Tcs3, Agpat4, GluRS-m, mbf1, UQCR-C2, Abl, Dbp73D, BS{}1017, CG9705, nudC, sina, CG13029, CG3764, Fit2, Papst2, scaf6, Rbp6, Gorab, CG34250, U4-U6-60K,
CG7564, CycT, Vps60, anchor, Crtc, Adgf-A2, ais, Prestin, Wdr92, mus304, Polr3D, geko, CG7271, Sgf11, CG32202, Chmp1, Cyp12c1, HipHop, RpL26, Mkp3, MESR6, fz2, Max, Mettl5, CG42374,
Gbs-76A, CG33062, Chd3, CG9231, CG9330, ash1, Taf6, Rnf146, tey, lncRNA:CR44678, kto, lncRNA:CR45433, S{}1056, Rt1b{}5272, Usp32, Rab8, Mtr3, Su(z)12, Pfdn6, CG8004, RhoGDI, Clc, CG17233, CG6951, Rbbp5,
eRF1, Toll-9, Ide, RhoBTB, Las, Psn, Uhg8, FBgn0036998, ZnT77C, BNIP3, mTerf3, CG5104, Nubp2, Pss, kni, CG4074, CG4186, lncRNA:CR43706, lncRNA:CR45734, asRNA:CR45944, skd, Polr3E, CG10584, ko, Ac78C,
AcCoAS, Tsr1, ebd2, Hr78, asRNA:CR43933, Glg1, CG7611, Rpn10, CG7407, CG32448, CR46526, CG14561, CG7133, Ddx1, IleRS, lncRNA:CR45965, CG43331, CG14451, l(3)04053, EMC4, asRNA:CR45968, Ssl1, 297{}1107, 1360{}1114, gypsy4{}4423,
gypsy9{}4482, H{}4006, CG33217, Vps11, 1360{}1171, ND-MLRQ, mir-4942, FBtr0309730_df_nrg, INE-1{}4074, AGO3, HB{}1803, jockey{}4145, micropia{}2987, Quasimodo{}4613, 1360{}2400, jockey2{}2423, CG17698, l(3)80Fg, CG40228, vtd, lncRNA:CR45181, eIF4B, l(3)80Fj, Myo81F, CG41099,
CG12581, HB{}1185, CG14642, CG34305, CG9776, INE-1{}3661, Sfxn1-3, INE-1{}3795, CG9855, lncRNA:CR44317, lncRNA:CR45673, INE-1{}4467, sisRNA:CR46358, CG9775, eIF3f1, S{}1208, Hus1-like, Gmppb, Tc1{}1211, snRNA:U1:82Eb, INE-1{}5094, lncRNA:CR45585, mdg3{}1215, INE-1{}5147, Vps37B,
INE-1{}5161, Kat60, Enoph, Hph, Rt1b{}1218, kkv, Orco, PEK, Nmdar1, Pi4KIIalpha, asRNA:CR46136, CRMP, asl, Dph4, snoRNA:Me28S-U2134a, snoRNA:Me28S-U2134b, CG1239, jockey2{}5718, Sec8, jagn, Gasp, CG18048, SmD2, Zif, Pif2,
Taf1, mir-10, FBtr0304381_df_nrg, FBtr0304382_df_nrg, INE-1{}1725, CG1943, asRNA:CR45908, H{}1735, MAGE, sas, asRNA:CR45909, HB{}1831, CG2993, CG17816, ArgRS-m, mRpS9, lds, CG10445, gtwin{}1846, dsx, PIG-H, CG2747, CG10903, CG11035, unc-45,
lncRNA:CR44330, tRNA:Asn-GTT-1-10, PolI, INE-1{}2260, Ada2b, Tc1-2{}2278, RPA1, Mcm2, DppIII, stck, bel, CG8032, Unc50, CG8043, CG11755, CG8159, Pif1B, Pif1A, aqz, IscU, CG8379, E(var)3-9, CG11983, Rel, Nmdmc,
Mst85C, Kdm2, pum, Aduk, pasi2, CG16779, AP-1mu, MBD-like, CG9393, Vps45, CG9399, Calr, hyd, MtnA, CG8500, FBXO11, CG3909, CG11722, mtTFB2, ohgt, TAF1B, Invadolysin, CG42795, Sirt6, pont,
Nuak, CG12818, Bruce, Rfx, CG6345, hth, I{}2832, CG4570, Tsp86D, SelR, Tpc1, snoRNA:Me28S-G2017, lncRNA:CR46008, lncRNA:CR46010, mRpL40, Ipo9, RpL24-like, CG5276, CG14710, Jupiter, CG6813, CG18764, Elp1, Lk6, lncRNA:CR45595,
prd1, HisCl1, sad, mfas, lncRNA:CR46014, svp, CG18549, Octbeta2R, Vha55, Snx3, Gnmt, beat-Vb, Paip2, CG31342, timeout, lncRNA:CR45109, wntD, I{}1353, Dpm3, asRNA:CR17025, lncRNA:CR45914, asRNA:CR46354, sqd, f-cup, primo-1,
CG9286, tRNA:Phe-GAA-1-7, E5, Ipp, foxo, CG12402, 140up, Polr2B, red, Crz, Set8, NK7.1, cv-c, CG8461, CG8066, put, His4r, Cad88C, jvl, CycC, UQCR-C1, Nup93-2, CG3817, CG6966, Glys,
Kpc1, CG42542, SIDL, Art3, mRpS10, l(3)neo43, Tm2, Fkbp39, Cyfip, CG14868, mir-2c, FBtr0304297_df_nrg, FBtr0472761_df_nrg, CG31183, Fbxl7, CG5478, blp, Sap47, CG4287, CG5516, GATAe, pnr, msps, mtSSB, lncRNA:CR45641,
asun, bor, gish, Mat89Ba, Zip89B, Sulf1, SF2, FBgn0038421, Scp2, mir-iab-8, mir-iab-4, FBtr0304423_df_nrg, FBtr0304424_df_nrg, FBtr0304521_df_nrg, FBtr0304522_df_nrg, Ns1, mRpS11, cher, m-cup, Det, CG5292, sds22, Brf, CG5823, P5cr-2,
l(3)07882, SF1, alt, CG14321, INE-1{}4750, INE-1{}4762, H{}1380, CG7785, HMS-Beagle{}4853, CG18598, CG14312, CG8064, Polr1E, fru, CG31229, CG7702, asRNA:CR45028, CG7706, dind, CG6005, CG14286, NP15.6, P5cr, nanos, CG11779,
FBgn0259704, FBgn0259705, unc79, Aptx, Ino80, CG6231, GluClalpha, tRNA:Ala-AGC-2-11, tRNA:Thr-AGT-1-7, MICU3, CG17186, Surf6, H{}4815, att-ORFB, CG15922, snoRNA:Psi18S-301, INE-1{}6205, H, Oamb, Syp, Atpalpha, Calx, Rlip, INE-1{}6233, Mvl,
r-l, asRNA:CR46045, ppan, CG5793, slmb, Ddrgk1, Idi, AP-2sigma, lncRNA:CR43372, Theg, CG13409, pogo{}SKIP[pogo1404], roo{}1405, CG13850, lqfR, CG12499, Nrx-1, CCT1, AdipoR, btn, CG4907, wge, RNF220, rumi, klg,
CG31457, Irk1, orb, Cdc16, ATPsynCF6, CG18754, roo{}1410, asRNA:CR43903, prt, nau, Hrd3, PTPMT1, mbc, Nup98-96, CG31141, Ndc1, GluProRS, AP-1sigma, CG33108, Pisd, Atg6, CG5515, mask, jar, Ms,
lncRNA:CR45950, nAChRbeta2, DZIP1, Pp1alpha-96A, CG13622, REPTOR, CG31126, CG11089, CG31381, ssh, Ythdf, CG11791, shams, CG11920, Mocs2B, Clbn, Mocs2A, Bili, lobo, Saysd1, RpS27, Nup37, sisRNA:CR46364, GlnRS, RIOK2,
CG11902, CG10669, lncRNA:CR43456, CG4743, Idh3g, RpL27, LpR1, E(spl)mdelta-HLH, CG43116, E(spl)m2-BFM, lncRNA:CR43644, E(spl)m3-HLH, E(spl)m7-HLH, E(spl)m8-HLH, Cmpk, PIG-P, Tcs6, CG6073, Ald1, CG6154, tx, CG6425, Lerp, ms(3)K81, Rb97D,
CG5500, Tsp97E, CG5521, gb, Ser, CG42814, PolA2, CG31064, pll, TfIIA-L, l(3)mbt, CG5934, Klp98A, dsd, Tusp, Hsdl2, btz, ALiX, CROT, CG12877, mRpS22, snoRNA:Or-aca3, asRNA:CR46452, asRNA:CR46104, mIF2,
Noa36, Hrb98DE, jockey{}2957, AstA-R2, Inx3, Pkc98E, Slu7, CG11837, lncRNA:CR45030, alpha-Man-Ib, Atg14, Pglym78, CG11882, mir-996, FBtr0304320_df_nrg, FBtr0472812_df_nrg, Brd8, Cisd2, stg, Cnx99A, jockey{}1450, Spase12, CG2310, alph, Dop1R2,
Wdr24, IntS11, ATPsyngamma, yata, lncRNA:CR46110, ca, ncd, Atg16, Zip99C, CG34133, Axn, RpL32, CG7943, asRNA:CR44046, CG15528, Jasper, Rpp14a, CG7950, sima, Bet5, CG9747, lncRNA:CR46113, Fer1HCH, CG15535, mRpS18C,
CG15536, CG15534, CG2224, CDase, CG31021, Npc2g, Alp4, Chchd3, CG1544, CG1542, Zwilch, mRpL32, qless, CG1750, spn-F, rod, pygo, CycG, Med, CstF50, CG11563, awd, sip3, betaGlu, 1360{}PlexB[1481],
pan, anne, dpr7, INE-1{}5317, Rad23, jockey{}1510, BS3{}6052, INE-1{}5912, Taf3, zfh2, Ephrin, Eph, gw, INE-1{}2685, lncRNA:CR45123, mGluR, lncRNA:sphinx, INE-1{}3309, toy, INE-1{}3329, INE-1{}3380, CaMKII, INE-1{}3409, S{}1551, INE-1{}3945,
pho, INE-1{}3963, Dyrk3, Cadps, INE-1{}4687, cin, INE-1{}4723, l(1)sc, CG18273, CG17778, svr, asRNA:CR44892, CG4293, spdi, INE-1{}5262, SkpA, INE-1{}5267, CG5273, Rbf, Rpp21, ssx, Ns3, rush, sta, inc,
hfw, Scgdelta, CG14805, CG14817, Ldaf1, asRNA:CR43864, Actn, moody, Sik2, CG16903, Unc-76, bcn92, pn, asRNA:CR44690, pcx, fs(1)K10, kz, lncRNA:CR45480, CG14050, Raf, trol, Tsp3A, Seipin, brv3, Pi4KIIIalpha,
Spg7, CG2712, ttm50, N, dnc, CG14270, CG10803, DIP-alpha, VhaAC39-1, lva, tyf, GlcAT-I, mRpL33, norpA, CG3626, mir-303, FBtr0304271_df_nrg, FBtr0472740_df_nrg, CG11436, CG3527, lncRNA:CR32773, HLH4C, mRpL30, Cbp80, Torsin,
CG32772, CG4041, Hgsnat, Ptp4E, CG32767, CG3323, CG3309, asRNA:CR45525, CG3149, Rtel1, CG15772, CG12239, lncRNA:CR44498, Spx, Spt6, PpV, RpL7A, Pat1, CG3224, Ctr1A, Mcm6, CG3198, ND-ASHI, Fum1, Coq7,
FB{}3535, nonC, CG14431, Setd3, CG3040, CG3032, CG4593, mir-4956, FBtr0309707_df_nrg, FBtr0309708_df_nrg, CG4617, CG8300, CG1958, CG1677, lncRNA:CR45533, Tom40, Dhdds, RpS14a, sws, asRNA:CR45620, mys, CG2260, CG2120, ND-75, Corp,
PIG-T, Lim1, Nost, CCT2, fh, Bap111, Ost48, Dlip1, CG17754, BCL7-like, mgl, l(1)G0320, Gga, LysRS, Hecw, lncRNA:CR44016, btd, Naxe, Ypel, CG34408, alpha-Man-Ia, l(1)G0289, Psf3, PPP4R2r, spri,
stx, Tango5, CG15209, vex, Ran, l(1)10Bb, Gapvd1, CG34348, CG1738, hop, Tim8, Drak, lncRNA:CR44556, Met, FucT6, mir-9370, FBtr0445463_df_nrg, FBtr0445464_df_nrg, dy, Hsc70-3, rudhira, p24-1, CG10347, ATP7, tsg,
Lsm12a, CG45603, CG1463, Fpgs1, Aven, CG2540, lncRNA:CR33963, Smr, asRNA:CR45623, lncRNA:CR44619, Paics, Chpf, sncRNA:204, Lgr4, IP3K2, dmrt11E, Rbp1-like, Tim9a, CG1662, Ype, lncRNA:CR44621, Ndc80, BthD, g, Dus2,
Fbxl4, dpr8, sbm, NetB, Flo2, CG9512, pdgy, rover{}133, RpL37-1, CG12608, Ahcy, Gmap, cerv, CG7872, CG8117, lncRNA:CR43132, CG8191, CG8944, jockey2{}141, Mvd, Paf-AHalpha, mRpS30, CG8509, sd, Chc,
ArgRS, CG8578, UBL3, CG15914, Gbeta13F, Cep164, roo{}142, snRNA:U2:14B, snRNA:U5:14B, CG32576, caz, ERp44, CG3632, CG9917, CG32579, sl, roo{}143, U2af50, PIG-Q, nonA, Fur2, CG9992, hang, Rok, RpS19a,
Nemp, if, CG8675, f, ENGase, X11L, ND-24, IntS2, CG8173, CG15814, Spt7, Srx, mnb, ari-1, lncRNA:CR45608, CG6023, kairos, INE-1{}4916, por, lncRNA:CR43492, lncRNA:CR44705, Nup35, fu, CG6659, lncRNA:CR45710,
phtm, CG6891, CG7326, CG7332, RhoGAP18B, Vav, CG8034, CG8051, out, narya, pcm, ND-18, asRNA:CR44340, mir-2499, FBtr0304526_df_nrg, FBtr0304527_df_nrg, Sec61gamma, Ubqn, Tcs4, COX6B, CG18809, CG33932, Rpp20, Alr, amn,
Rab35, CG9581, CG9578, sw, Rab10, CG1504, l(1)G0004, Syx16, Pp4-19C, RhoGAP19D, shakB, R1A1{}6004, Ntf-2, Cbs, Rpt6, INE-1{}6146, sol, peng, lncRNA:CR46472, INE-1{}2002, lncRNA:flam, invader1{}2608, wap, S6kII, 297{}4290,
zyd, CG17163, CG17168
